Transcription factor: ZBED4 (zinc finger BED-type containing 4)
Species: Homo sapiens
Database: ChEA3 tissue library, breast
Content: genes co-expressed with the factor in samples of this tissue

Co-expressed genes (300):
TCF20, SREBF2, SLC7A1, PLEKHA8, ATP2A2, QSER1, ASXL2, DSC2, KIAA1671, FAT1, APP, TTLL4, PSME4, LRP6, URB2, NUP50, GLS, RTL6, KDM1B, CNOT1, ZDHHC5, CSNK2A1, PIGCP1, ZFP91, GPR180,
BICD1, G3BP2, FMNL2, ICE1, URB1, SELENOI, ATP2C1, AGFG1, MIEF1, SLC71A1, WNK1, ZNF518B, ZFYVE9, CDK6, DSG2, ATRN, RNF111, ANKRD17, RNF217, YEATS2, ENTPD7, CRKL, BTBD3, STRN, CYP51A1,
MICALL1, USO1, CYP39A1, EXT2, KIAA1549, RTTN, HMGCR, SLC39A10, ZNF318, CXADR, MFSD6, IGF2R, CHAMP1, ATP1A1, C22orf23, FBXO30, UBQLN2, CTTNBP2NL, OBI1, ERC1, POLH, SMARCC1, FAM135A, LAMP2, TES,
SLC16A1, RP11-598P20.3, SLC18B1, ADAM17, ALS2, MID1, HEATR1, GART, EP300, ZNF770, KLF5, ADGRA3, ENAH, PRR14L, NETO2, MPZL1, HSD17B12, LARP1, DSC3, RRP1B, DESI2, C21orf91, LIG4, NUP153, UBA6,
STK35, AMER1, USP24, NFXL1, PKN2, MGAT5, DESI1, SLC35F2, HS2ST1, MICAL2, CHST3, PTAR1, PIKFYVE, SLC25A17, NECTIN1, CD109, SOCS6, HIVEP1, EPRS1, CALU, XPO5, EMC1, LMAN1, ATP11B, AMD1,
TBC1D14, SLC6A15, PPP1R14C, DSP, TUBGCP3, YWHAG, IL1RAP, GSK3B, LPCAT2, NFYA, IQGAP1, TMED5, CLSTN1, YOD1, CTPS1, IPO7, MTOR, KIF1B, LGR4, BRD1, XPR1, DAG1, TCP11L1, MAPK1, FNDC3B,
PLAGL2, NCOA6, GALNT3, PERP, LUZP1, LARS2, YES1, ATL2, ITGA6, BPNT2, TFDP1, KPNA4, LAMP1, EXOC6B, FRRS1, NHSL1, FAM168B, CTSV, ELOVL4, MFAP3, TASOR2, ITPR3, SDC1, PTGFRN, RNMT,
SLC6A11, PRKDC, PPRC1, CMTM4, HIRA, SLC35F3, TP53BP2, LATS1, RCBTB1, NIPAL1, UGGT1, BAIAP2L1, WASF1, TRIM2, GTF3C4, ZBTB5, PACSIN2, PDCD11, EIF4G2, UTP25, NDFIP2, PPP4R1, FAT2, PROSER1, VPS35,
LAMC2, LRRC8D, FHIP1A, NIPA2, SEC63, PTPN11, TANC1, ST13, TAF4B, MARK1, SLC2A1, TSLIG3A, FASTKD5, MTAP, CCNJ, UCK2, KIAA0753, VPS13D, TNFRSF21, SEPTIN3, ZMPSTE24, TMEM181, PKP1, PDZD8, IFNK,
ADGRL2, SH2D5, WDCP, LTN1, RP11-453E17.3, AHCTF1, PTPN14, TCF12, ZFP69B, ZNF35, CLCA2, CPA4, LRP8, ATP1B3, RIMS3, LAMB3, MICAL3, PIGN, MTHFD1L, MDN1, GALNT18, CERS3, KLF12, FHDC1, FLRT3,
ATP11A, ZNF300, DSG3, CLCA4, DIP2B, NRG1, ZFR, MLEC, CDH3, RAB3GAP2, NUS1, TGFBRAP1, ZMYM4, CANX, MSMO1, SEC61A1, CWH43, MKI67, GOPC, MMP10, TENM2, UBAP2L, DCBLD1, HMGCS1, IRF6,
RYK, API5, LIMK2, ARK2N, ZBTB39, MED14, KANK4, LAMA3, YTHDF3, UBE3C, CLINT1, NUP98, MAP3K4, PITPNB, FBXO28, PLA2G4A, NCKAP1, PNMA8A, MACF1, SND1, AMOTL1, STT3A, SERPINB5, CTD-2010I16.1, MFN2
